# 15-oxoprostaglandin 13-reductase [NAD(P)+] activity

Organism: Caenorhabditis elegans
Source: Gene Ontology annotations
Aspect: molecular function
Evidence codes: IBA biological aspect of ancestor; IEA electronic annotation

Catalysis of the reaction: 13,14-dihydro-15-oxo-prostaglandin E2 + NAD(P)+ = 15-oxoprostaglandin E2 + H+ + NAD(P)H.

Genes annotated directly (2):
- F39B2.3 (15-oxoprostaglandin 13-reductase): enables, IEA
- M106.3 (Prostaglandin reductase 2): enables, IEA; IBA

Identifier: GO:0047522
Synonyms: (5Z)-(15S)-11alpha-hydroxy-9,15-dioxoprostanoate:NAD(P)+ delta13-oxidoreductase activity; 15-oxo-Delta(13)-prostaglandin reductase activity; 15-oxoprostaglandin 13-oxidase [NAD(P)+] activity; 15-oxoprostaglandin 13-oxidase activity
Parent terms: is a oxidoreductase activity, acting on the CH-CH group of donors, NAD or NADP as acceptor
